Disease: neurodevelopmental disorder with or without autism or seizures
Species: Caenorhabditis elegans
Database: Alliance of Genome Resources disease annotations
Description: An autosomal dominant intellectual developmental disorder characterized by global developmental delay apparent in infancy, impaired intellectual development, and speech delay. Some patients develop seizures, and may show regression after onset of seizures that has material basis in heterozygous mutation in the CUL3 gene on chromosome 2q36.
Identifier: DOID:0061147
Synonyms: NEDAUS
Parent terms: is a autosomal dominant intellectual developmental disorder; is a syndrome
Evidence codes: IEA electronic annotation

Associated genes (1):
- cul-3 (Cullin family profile domain-containing protein;Cullin neddylation domain-containing protein;Cullin-3): implicated via orthology, IEA based on CUL3 (Hsa)
